Organism: Homo sapiens
Source: Enrichr library Jensen DISEASES Experimental 2025
Set type: genes associated with a disease
Resource: http://diseases.jensenlab.org/

Genes (1360):
AAAS, AAGAB, AARS2, ABCA5, ABCG2, ABHD16A, ABHD6, ABHD8, ACAD10, ACOX2, ACOXL, ACSL6, ACSM1, ACSM2A, ACSM2B, ACSM3, ACTA2, ACTN1, ACTR2, ACTR3B, ADAD1, ADAMTSL4, ADCY6, ADD2, ADGRG6,
ADIRF, ADM5, AFF3, AGER, AGMO, AGPAT1, AGPAT4, AHCYL1, AHCYL2, AHI1, AHNAK2, AIF1, AIRE, AKAP11, ALDH1A2, ALDH2, ALDH7A1, ALOX15, AMBP, AMHR2, AMT, ANKLE1, ANKMY1, ANKRD52, ANKRD55,
ANO6, ANO8, ANTKMT, ANXA3, ANXA6, ANXA9, AP1M2, AP3B1, AP4B1, AP5B1, APOBEC4, APOF, APOM, AQP1, AQP10, AQP12A, AQP12B, ARAP1, ARF1, ARF3, ARFGAP2, ARHGAP1, ARHGAP4, ARHGAP9, ARHGDIB,
ARHGDIG, ARID1A, ARID3C, ARID5B, ARL14, ARPC5, ART4, ASCC1, ASS1, ASTN2, ATF6B, ATF7, ATG13, ATG16L1, ATG2A, ATG5, ATP13A2, ATP5MC2, ATP6V1F, ATP8B2, ATP9B, ATXN2, AVPR2, AXIN1, AXL,
B3GLCT, B3GNT2, B3GNT4, B3GNT8, B4GALNT3, B4GAT1, B9D2, BABAM1, BACH2, BAG5, BAG6, BAHCC1, BAZ1B, BBS5, BCAS3, BCKDHA, BCKDHB, BCL2, BCL2L12, BCL2L15, BCL7A, BCL7B, BCL9L, BLK, BMP4,
BMP5, BNC2, BNIP5, BNIPL, BOC, BOLA1, BOLL, BRAP, BRAT1, BRD2, BRMS1, BRSK1, BRWD1, BSN, BST2, BTNL2, BUB1, BUD23, C11orf24, C12orf60, C19orf85, C1orf122, C1orf141, C1orf226, C1orf35,
C1orf56, C1QBP, C1QTNF2, C1QTNF6, C20orf173, C2orf69, C4A, C4B, C5, C6orf136, C6orf47, CACNB3, CAGE1, CALCOCO1, CAMSAP2, CAPN10, CAPN11, CARD9, CASP10, CASP8, CAST, CASTOR1, CAVIN2, CCDC116, CCDC157,
CCDC170, CCDC187, CCDC194, CCDC3, CCDC33, CCDC6, CCDC63, CCDC69, CCDC71L, CCDC77, CCDC78, CCDC91, CCDC97, CCL19, CCL21, CCL27, CCNI2, CCR1, CCR2, CCR3, CCR5, CCR6, CCRL2, CD160, CD2,
CD200R1, CD200R1L, CD226, CD248, CD27, CD28, CD300LG, CD40, CD5, CD83, CD9, CDC37, CDC42BPG, CDC42SE1, CDC5L, CDCA4, CDH13, CDH22, CDHR5, CDK12, CDK15, CDK2, CDK2AP1, CDK5RAP2, CDK6,
CDKN2D, CELF2, CEP170B, CEP250, CEP76, CERS2, CFAP410, CFAP44, CFAP97D1, CFL1, CFLAR, CHADL, CHST12, CHST3, CHTF18, CIAO3, CKAP5, CKB, CLBA1, CLDN23, CLEC18A, CLEC5A, CLIC1, CLIC4, CLIC6,
CLK2, CLNK, CNGA1, CNIH2, CNOT4, CNPY2, CNTFR, CNTN5, CNTNAP2, COA8, COBL, COG6, COL10A1, COL11A1, COL11A2, COL27A1, COLEC10, COLGALT2, COMMD1, COMMD9, COQ10A, COX6B2, CPED1, CPT1C, CRADD,
CRBN, CREB5, CRTC3, CS, CSF1, CSF2, CSMD1, CSNK2B, CTLA4, CUX2, CXCR4, CXCR5, CYLD, CYP11A1, CYP21A2, DAG1, DAGLA, DCLRE1B, DCPH1, DCSTAMP, DCTN2, DCTN3, DCTN4, DDA1, DDAH2,
DDB2, DDIT3, DDN, DDX23, DDX6, DEAF1, DECR2, DGKA, DGKD, DGKQ, DGLUCY, DHH, DHRS9, DHX16, DHX33, DIABLO, DMD, DMP1, DNAI1, DNAJC28, DNAJC30, DNASE1L3, DNLZ, DNM2, DNMT1,
DNMT3L, DOK6, DPM3, DPP4, DPYS, DRC2, DRC5, DRD4, DUSP22, DUSP28, DUSP3, DYNC1I1, DYRK3, ECHDC1, ECM1, EDIL3, EEPD1, EFCAB13, EFNA1, EFNA3, EGFL8, EHBP1L1, EHD1, EIF4H, ELN,
EMSY, EN1, ENHO, ENTR1, EOMES, EP300, EPHA10, EPPK1, EPS8L2, EPS8L3, ERAP1, ERAP2, ERBB3, ERG, ERP27, ERP29, ESPL1, ESR1, ETS1, ETV7, EXOC2, EXOSC2, EXOSC5, F2, FADS1,
FADS2, FADS3, FAM107A, FAM117A, FAM133B, FAM167A, FAM219A, FAM234A, FAM25A, FAM3C, FAM3D, FAM53A, FAM76B, FAM89B, FAP, FAS, FBLN7, FBXL16, FBXO22, FBXW2, FBXW8, FCGR2A, FCGR3A, FCGRT, FCRL1,
FCRL2, FCRL3, FCRL4, FDX2, FEN1, FGF18, FGFR3, FGFRL1, FILIP1, FKBP11, FKBPL, FLACC1, FLI1, FLNB, FLNC, FLOT1, FMN2, FNDC1, FNDC4, FOXP1, FRAS1, FRK, FRMD4A, FTCDNL1, FTO,
FUBP3, FYN, FZD7, GABBR1, GABPB1, GABPB2, GAK, GAL, GALC, GALT, GATA3, GBGT1, GCA, GCKR, GDF5, GGT6, GHRHR, GINM1, GJA10, GJC2, GLDC, GLI1, GLI3, GLIS3, GLS,
GLT8D1, GLUD1, GNB1L, GNG13, GNL3, GOLGA6A, GOT1, GP1BB, GPANK1, GPHRA, GPR25, GPR31, GPR35, GPR65, GPSM1, GPSM3, GPX3, GRAMD2B, GRB10, GREM2, GRHL2, GRID2IP, GRIFIN, GRINA, GRM4,
GSDMA, GSDMB, GSDMC, GSTM3, GSTM5, GTPBP3, GUK1, H1-1, H1-2, H1-3, H1-4, H1-6, H2AC1, H2AC20, H2AC21, H2AC4, H2AC6, H2AC7, H2AC8, H2BC1, H2BC10, H2BC21, H2BC3, H2BC4, H2BC5,
H2BC6, H2BC7, H2BC8, H2BC9, H3C1, H3C14, H3C15, H3C4, H3C6, H3C7, H3C8, H4C1, H4C14, H4C15, H4C2, H4C3, H4C4, H4C5, H4C6, H4C7, H4C8, HADH, HAGHL, HAX1, HCFC1,
HCN3, HDAC9, HECTD4, HES5, HFE, HIBCH, HIC1, HIPK1, HIVEP2, HLA-A, HLA-B, HLA-C, HLA-DMA, HLA-DMB, HLA-DOA, HLA-DOB, HLA-DPA1, HLA-DPB1, HLA-DQA1, HLA-DQA2, HLA-DQB2, HLA-DRA, HLA-DRB1, HLA-DRB5, HLA-F,
HLA-G, HMGCLL1, HNRNPUL1, HORMAD2, HRAS, HRK, HSP90AB1, HSPA6, HSPBP1, HTD2, IBA57, IBSP, ICAM1, ICAM3, ICAM4, ICAM5, ICOS, ICOSLG, IDUA, IER3, IFIH1, IFNAR1, IFNGR2, IFT172, IGSF3,
IKZF1, IKZF3, IKZF4, IL10, IL10RB, IL11, IL11RA, IL12B, IL12RB2, IL13, IL15RA, IL18R1, IL18RAP, IL19, IL2, IL20, IL21, IL23A, IL23R, IL2RA, IL2RB, IL3, IL31, IL33R, IL4,
IL5, IL6, IL6R, ILF3, INAVA, INHBC, INHBE, INPP1, INPP5B, INPP5D, INPP5E, IQCE, IQGAP1, IQUB, IRAK1, IRF1, IRF3, IRF4, IRF5, IRF7, IRF8, IRGM, IRX5, ISLR2, ISOC2,
ITIH1, ITIH3, ITIH4, JAZF1, JMJD4, JMJD8, KANSL1, KAT5, KAT7, KATNA1, KCNE1, KCNK7, KCNQ1, KCP, KCTD17, KCTD20, KCTD6, KDM5A, KDSR, KEAP1, KIF12, KIF1A, KIF21B, KIF24, KIF3A,
KIF5A, KLC1, KLC2, KLF5, KLHL42, KMT2D, KMT5A, KMT5C, KPNA4, KRI1, KRTCAP2, KRTCAP3, L1CAM, L3MBTL2, LAT2, LBH, LBX1, LDLRAD3, LDLRAD4, LEF1, LETM1, LFNG, LGMN, LIF, LIMK1,
LIX1, LMNTD2, LMX1B, LNPEP, LONRF2, LOXL1, LRIG3, LRP2, LRP5, LRRC18, LRRC32, LRRC3C, LRRC43, LRRC56, LRRC66, LST1, LTA, LTB, LTBP1, LTBP3, LTBR, LTF, LUC7L, LY6G5B, LY6G5C,
LY6G6C, LY6G6D, LY6G6F, LYPLAL1, LYRM9, LYSMD1, MAGI1, MAGI3, MANEAL, MANSC4, MAP2K6, MAP3K11, MAP4K2, MAPK13, MAPK14, MAPKAPK2, MAPKAPK5, MAPT, MARK3, MARS1, MARS2, MBD6, MBL2, MCL1, MCM10,
MCRIP2, MDC1, MECOM, MECP2, MED22, MEFV, MEGF9, MEIS1, MEN1, MEOX1, MEOX2, MEPE, METRN, METTL26, MFSD6, MGAM, MGP, MIMS1, MINDY1, MINDY4, MIP, MLLT11, MLXIP, MLXIPL, MMEL1,
MMP9, MOG, MPHOSPH9, MPIG6B, MPP3, MRGPRD, MRGPRF, MRLN, MRPL28, MRPL34, MRPL4, MRPL55, MRPS28, MSH5, MSLN, MTF1, MTMR11, MTX1, MUC1, MUSTN1, MVB12A, MYBBP1A, MYL2, MYMX, MYO16,
MYORG, MYRF, NAA10, NAA25, NAB1, NABP1, NACA2, NCF2, NCOA5, NCOR2, NCR3, NEK4, NEMP2, NEUROD2, NF1, NFAT5, NFATC1, NFIB, NFKBIE, NFKBIL1, NICN1, NINJ2, NIPAL1, NKAPL, NKD1,
NKX2-3, NKX6-1, NME4, NOB1, NOD2, NOS2, NOSIP, NOTCH1, NOTCH4, NPEPPS, NPM1, NQO1, NR1H3, NR2F6, NRBP1, NRG4, NRM, NRXN2, NT5DC1, NTN1, NTRK2, NUDT2, NUP205, NUP88, NUTM2A,
NUTM2E, OBP2B, OCEL1, OLFM3, OLFML3, OMG, OPLAH, OPN1LW, OPTN, OR1F1, OR2C1, OR9A4, ORMDL3, OSM, OTUD3, OTUD7B, OVOL1, P4HA2, PACS1, PACSIN3, PADI1, PADI2, PADI3, PADI4, PADI6,
PAN2, PANK4, PAPOLG, PAPPA, PARK7, PARP10, PARVB, PBRM1, PBX2, PCLO, PCNX3, PDE2A, PDE4A, PDE6H, PDGFA, PDGFB, PDIA2, PDZK1, PELP1, PER3, PEX1, PEX13, PFDN5, PFKFB3, PFKL,
PGA3, PGA4, PGA5, PGAP3, PGAP6, PGBD1, PHAX, PHETA1, PHF19, PHF24, PHLPP1, PHRF1, PHTF1, PIBF1, PIGV, PKD2, PLA2G2E, PLCH2, PLCL1, PLCL2, PLD4, PLEC, PLEKHG6, PLVAP, PLXNA2,
PMEL, PML, PMPCA, PNMT, PNPLA1, PNPLA3, PNPLA5, POLR1C, POLR2M, POU5F1, PPIF, PPIL2, PPIL4, PPIP5K2, PPM1G, PPM1K, PPP1R11, PPP1R18, PPP1R1B, PPP1R3B, PPP6R3, PPT2, PRDM1, PRDM12, PRDX6,
PRKAG1, PRKAR1B, PRKCE, PRKCH, PRKCQ, PRKN, PRMT1, PRPF3, PRR12, PRR13, PRR5L, PRRC2A, PRRG2, PRRT1, PRSS38, PRUNE1, PRXL2B, PSMB8, PSMB9, PSMD3, PSMD5, PSMG1, PSMG2, PTHLH, PTPN11,
PTPN2, PTPN22, PTTG1, PUS10, PWP2, PXK, PXT1, PYGM, PYM1, QTRT1, R3HDM2, RAB11FIP3, RAB1B, RAB3IL1, RAB40C, RAB5B, RABEP1, RAC2, RAD50, RAD51B, RAMP3, RANGAP1, RASGRP1, RASGRP2, RASSF7,
RAVER1, RBM17, RBM4, RBM48, RBM4B, RBPJ, RCAN1, RCC2, RCN3, REL, RELA, RELCH, RENBP, REV1, REV3L, RFLNA, RFT1, RFTN2, RFX3, RGL1, RGS11, RHBDL1, RHEBL1, RHOA, RHOT2,
RILPL2, RIMBP3C, RIMS2, RIN1, RIN3, RNASEH2C, RND1, RNF115, RNF146, RNF182, RNF186, RNF212, RNF215, RNF32, RNF39, RNF5, RNFT2, RNMT, RNPEPL1, RPAIN, RPGRIP1L, RPH3A, RPL28, RPL3, RPL6,
RPL7A, RPP14, RPP25L, RPRD2, RPS26, RPS6KA5, RPUSD1, RRAS, RREB1, RSBN1, RSL1D1, RSPH1, RSPH3, RSPO3, RTKN2, RTL10, RTTN, RUNX1, RUNX2, RUNX3, RXFP2, S1PR2, S1PR5, SAG, SAMM50,
SBNO1, SCAF1, SCAMP3, SCNN1A, SCT, SCYL1, SDF2L1, SDHB, SDK1, SEC16A, SEC16B, SEH1L, SEM1, SEMA6C, SEMA7A, SENP6, SEPTIN5, SEPTIN8, SERBP1, SETDB1, SF1, SF3A1, SF3B4, SFMBT1, SFRP4,
SFTPD, SGCB, SH2B3, SH2D1B, SHE, SHISA7, SHLD2, SIGMAR1, SIPA1, SKP1, SLAIN2, SLBP, SLC12A5, SLC13A4, SLC16A9, SLC17A1, SLC17A2, SLC17A3, SLC17A4, SLC22A11, SLC22A12, SLC22A4, SLC22A5, SLC24A4, SLC25A13,
SLC25A28, SLC26A1, SLC26A8, SLC28A3, SLC29A1, SLC29A2, SLC2A9, SLC35B2, SLC35B3, SLC35D1, SLC37A1, SLC44A2, SLC4A10, SLC50A1, SLC60A2, SLC61A1, SLC8A1, SLC8A3, SLU7, SMAD3, SMCO3, SMG6, SMG7, SMIM20, SMIM23,
SMIM3, SMO, SMOC1, SMTNL2, SNAP47, SNAPC4, SNN, SNX13, SNX20, SNX32, SOST, SOX6, SP1, SP7, SPATA18, SPATC1, SPATS1, SPCS1, SPNS2, SPOCK2, SPP1, SPRED2, SPTBN1, SPTBN2, SRBD1,
SSR1, SSTR3, STAG1, STAMBPL1, STARD10, STARD3, STARD3NL, STAT1, STAT2, STAT4, STEAP1B, STH, STIMATE, STK39, STMP1, STOML1, STRA6, STRADB, STUB1, STX1A, STX8, SULT4A1, SUMF1, SUOX, SUPT3H,
SURF1, SURF2, SURF4, SURF6, SV2A, SVIL, SYN2, SYNE1, SYNGR1, TAB1, TAC4, TACC3, TAF3, TAGAP, TAP1, TAP2, TAPBPL, TARS2, TAS2R38, TBC1D10A, TBCA, TBL2, TBX1, TBX2, TBX4,
TCAP, TCF7, TCTA, TDRD10, TEC, TENT5A, TESC, TESMIN, TFF1, TFF2, TGFA, TGFB1, THBS3, TIGD7, TIMELESS, TIMP4, TLX1, TMCO4, TMCO5A, TMEM116, TMEM129, TMEM135, TMEM150B, TMEM151A, TMEM151B,
TMEM175, TMEM187, TMEM190, TMEM191C, TMEM238, TMEM258, TMEM50B, TMEM80, TMEM87B, TMEM91, TMPRSS3, TMPRSS6, TNC, TNF, TNFAIP3, TNFRSF11A, TNFRSF11B, TNFRSF14, TNFRSF1A, TNFRSF9, TNFSF11, TNFSF4, TNFSF8, TNIK, TNIP1,
TNPO3, TNXB, TOMM7, TPCN2, TPD52, TRAF1, TRAF3IP2, TRAF6, TRAFD1, TRAK2, TRAPPC10, TRIL, TRIM32, TRIM38, TRIM46, TRIM49, TRIM64B, TRIM77, TRMT61A, TRPM2, TRPM7, TSBP1, TSEN15, TSLIG3B, TSPAN33,
TTC33, TTC34, TTYH3, TUBB, TXK, TXNDC11, TYK2, UAP1, UBAP1, UBAP2L, UBASH3A, UBE2E3, UBE2L3, UBE2Q1, UBE2Q2, UBE2S, UBLCP1, UHMK1, UHRF2, UNCX, UPK2, UQCC1, USHBP1, USP50, USP8,
UTS2, VAMP1, VDAC1, VPS37C, VPS37D, WBP11, WDFY4, WDR1, WDR24, WDR90, WFIKKN1, WLS, WNT1, WNT10B, WNT16, WNT3A, WWP2, XRCC2, YDJC, YIF1A, YPEL1, YPEL5, YRDC, ZBTB43, ZC3H12D,
ZC3H6, ZC3H7A, ZC3H8, ZCCHC24, ZDHHC4, ZFAND2A, ZFP36L1, ZFP57, ZGLP1, ZKSCAN3, ZKSCAN4, ZMIZ1, ZNF107, ZNF12, ZNF200, ZNF263, ZNF300, ZNF316, ZNF365, ZNF408, ZNF438, ZNF512, ZNF618, ZNF648, ZNF664,
ZNF678, ZNF680, ZNF75A, ZNF853, ZNRD2, ZPBP2, ZSCAN12, ZSCAN26, ZSCAN31, ZSCAN9

Gene list: BONE DISEASE
